# positive regulation of pro-T cell differentiation

Organism: Sus scrofa
Source: Gene Ontology annotations
Aspect: biological process
Evidence codes: IEA electronic annotation

Any process that activates or increases the frequency, rate or extent of pro-T cell differentiation.

Genes annotated directly (1):
- ZBTB1 (zinc finger and BTB domain containing 1): involved in, IEA

Identifier: GO:2000176
Synonyms: positive regulation of pro-T lymphocyte differentiation
Parent terms: is a positive regulation of T cell differentiation; is a positive regulation of lymphoid progenitor cell differentiation; is a regulation of pro-T cell differentiation
Regulates: positively regulates pro-T cell differentiation
